Organism: Homo sapiens
Source: Enrichr library TargetScan microRNA 2017
Set type: predicted targets of a microRNA
Resource: http://www.targetscan.org/

Genes (514):
BAIAP2L2, CLCN7, PSD3, WDFY2, FOXF1, DIPK2B, EYA3, RANGAP1, MEIS2, IL17REL, CALCOCO2, SLC25A45, RGS9BP, LHFPL3, PARP9, SLC23A1, ZNF704, FAM217B, ULK1, STK35, TMEM119, SLC25A30, ZFAND3, SCN9A, VIT,
ANKMY1, IL18RAP, STUM, PCMTD2, RBM20, VPS53, GLIS2, ACP3, E2F7, MCM3, GGCX, PGAP6, INTS1, ZNF701, ZNF28, ALDH3B1, PIK3R2, NCLN, AKIRIN1, ZNF275, FADS2, DHCR24, MPRIP, COMMD2, ZBTB7A,
SRP19, REXO1L1P, FXYD5, CNDP2, IYD, NTNG2, EPHB6, ASAP1, DLGAP4, SEPTIN6, CAND2, CHRNG, CIBAR2, CFAP263, MLLT6, SLC10A2, RTL10, APLN, CNKSR3, CRTC1, NUDCD3, TSPAN10, ST8SIA5, ANKRD13C, TTC7B,
PKIA, SLCO3A1, ELAVL3, CDC27, IRF4, ARRB1, LMTK2, C1RL, FOXK2, PLEKHG4B, MIDN, PRKCE, INSYN2A, TTC9, RAB3IP, KRT82, RXRA, ARHGEF7, ZNF862, UNC93A, TPM1, NUTM2D, ISM2, RNF7, ELMOD3,
NYX, PTP4A3, MS4A10, HECTD4, KCNC1, LRRC27, CMKLR1, KCNJ12, ZNF34, ZMAT4, TFCP2L1, ATXN7L3, KIF3C, TRIP11, ATP6V1C1, KCMF1, IP6K1, SCAMP4, LRRFIP1, PTGS1, SLC8A3, AARSD1, SLC35E1, XAGE5, DTX3,
PSD, PLEKHM2, EVC, SDK1, ATP6V0E2, RTN4RL1, ARIH2, SV2B, OTX2, SPNS2, RFX1, MPP7, CTIF, RSU1, HAPLN4, LONRF2, SLC26A1, DENND11, MECP2, NAT16, SDC1, SCRN1, TAFA4, TIGAR, CBARP,
NKD1, EFHD2, C14orf119, NELL2, BEND4, SLC35E2A, KDM7A, TFAP2B, BAIAP2L1, SMPD3, GRIK5, BRD9, ARL8B, ZNF808, ZFTRAF1, ZMAT5, SPPL2A, DCTD, CYBB, VCX, SNRPD3, RPGRIP1L, OGFOD3, KLF16, BRF1,
SYT3, GTF2H5, IQCE, CHST6, KIF1C, DPF3, SH2D7, ZKSCAN2, SLC12A5, ERAP1, IGFBP5, SMARCC1, HGSNAT, SIN3B, LPCAT1, TXNRD2, DMRTA2, HCN2, SOST, RIMS4, NUDT16, TMEM37, REEP1, ADCY1, PECAM1,
NR1I2, RTCB, FOXL2NB, SYNPO2L, PPL, KRTCAP3, FANCC, TTLL11, ABL1, STRBP, NEDD4L, JPH3, NSD2, ZNF324B, TSPAN5, CHRNA2, SLC26A11, DAP, SLC4A1, EPB41L1, AGPAT2, MUC13, GRIN2A, ZIC1, PPARGC1A,
PRSS46P, AFDN, KREMEN1, QRFPR, TSC22D1, ARHGEF18, NUP50, GADL1, DCBLD2, EIF3G, ELFN2, LRPAP1, CAPN3, STYK1, FAN1, TM4SF4, KCTD15, SSBP3, TWF2, PRKX, PHACTR1, CEP126, DYNC1LI2, CXCL12, EFNA2,
SFMBT1, SLC30A6, ZDHHC7, SLC35E2B, ARF3, MICAL3, BSN, MYO9B, PRKAR1B, LMLN, ZNF347, DGAT1, ADO, ULK3, C8orf82, CERT1, NWD1, RUNX1, NETO1, ARHGAP39, SHISAL1, DBF4B, PACRG, GALM, SHOX,
GPRC5A, USP9X, SORT1, ZNF709, ATG4B, KLF7, ZNF766, JUN, MFAP4, MTA1, PPHLN1, PITPNA, GOSR1, GNAO1, LRRK1, KCNJ15, MNX1, RGS12, PRKCB, PMM2, TNFRSF10D, OPRM1, SUFU, NRSN2, HR,
PITX1, TBC1D1, NACC1, DDRGK1, BAG5, ABHD8, PCF11, ASH2L, ITPR2, GADD45G, ADI1, ATOH8, SLC25A23, MYO10, WIPF1, NLRC3, SNRPE, SFRP1, SLC12A7, ZSCAN2, MCMDC2, DBT, SZT2, TENT4B, CSF2RB,
IRF2BP1, ETV6, PDPR, BCL2, NTRK2, PTGDR2, PKP1, KMT2D, CAMK2A, KLHL25, GAS6, RPS6KA1, SH3KBP1, FRMD4B, TRIO, ENC1, GRAPL, ZNF213, PCARE, USP36, ATG14, ZBTB8B, HYDIN, SCUBE1, MYH10,
CDX1, IL13RA1, ZNF648, FHIP2B, STS, GRAMD4, FEZF1, GPR26, ZNF621, ABCG1, C14orf180, LGI4, ATP2B3, IL6R, SLC43A2, SRSF2, ELAC2, ARRDC2, RAB11FIP4, MYO5C, ARK2N, EPHA3, ZNF37A, ADGRA1, GNG7,
DENND2B, DIP2A, SLC39A14, LRP12, KCNK3, IQSEC1, LGSN, SLITRK5, TMEM242, IKBKB, IL2RB, AP5Z1, KIF1B, COX19, PRMT2, ZNF592, SLC6A1, PDGFA, NFX1, IL27RA, PACSIN1, TMEM132E-DT, TMC5, HINT3, AAK1,
CRX, FYCO1, SLC35E4, HSPA13, CHMP6, SHANK2, CA12, TLR6, CCDC69, CHMP2A, ZFHX4, PCOLCE2, CYTH3, PICK1, SERINC2, KNDC1, SLC12A6, FRMPD4, PDLIM4, DCLK1, CDC34, ZNF578, SLC5A12, RRBP1, SLC25A4,
HNMT, MEGF8, KCNC4, CDS2, CDIPT, LDLRAD2, GNB1L, HEG1, PPP1R15B, CDK5R2, LCMT2, SPRN, CCT5, RAB35, LMNA, ZNF555, SH3TC2, SLC1A4, DCAF4L1, JPH2, NFATC2, GINS1, WFDC10B, CCL19, DAPK2,
WNT4, TNNI1, TOLLIP, RHOU, GDPD4, CNGA2, CAVIN1, SIAE, NICN1, WNT7B, ATP2B2, GFER, ELMOD1, GIPC3, SLC7A2, CPD, ZFTA, MAGT1, VCX3B, BMP7, ZMAT2, SCN2B, DPH3, MAF, CLN5,
NXNL2, ASPH, MYH13, ADCY3, VCX3A, EP400, DLX3, NLGN2, NRARP, MED29, PRCD, PCDH8, PPP2R2D, SOX12, DHRSX, NKX2-5, NF2, EHBP1, GNAZ, KIF1A, SHPRH, DIP2C, RASSF10, CSMD1, FKRP,
PRIMA1, NRL, ELP3, MEX3B, SLC35D1, STRN3, IGF1R, RINL, ADARB2, HOOK1, CD34, MED22, B3GALT6, APBA1

Gene list: hsa-miR-3917
